microRNA set: L-glutamate import across plasma membrane (GO:0098712)
Species: Homo sapiens
Database: miEAA, GO Annotations indirect mature

microRNAs (81):
- hsa-miR-1237-3p
- hsa-miR-124-3p
- hsa-miR-1248
- hsa-miR-1255a
- hsa-miR-1255b-5p
- hsa-miR-1273h-5p
- hsa-miR-1324
- hsa-miR-149-3p
- hsa-miR-15a-3p
- hsa-miR-186-5p
- hsa-miR-1908-5p
- hsa-miR-1910-5p
- hsa-miR-200c-3p
- hsa-miR-204-5p
- hsa-miR-211-5p
- hsa-miR-2113
- hsa-miR-24-3p
- hsa-miR-26b-5p
- hsa-miR-30a-3p
- hsa-miR-30b-3p
- hsa-miR-30c-1-3p
- hsa-miR-30c-2-3p
- hsa-miR-30d-3p
- hsa-miR-30e-3p
- hsa-miR-31-5p
- hsa-miR-3122
- hsa-miR-3176
- hsa-miR-3190-5p
- hsa-miR-335-5p
- hsa-miR-3689a-3p
- hsa-miR-3689b-3p
- hsa-miR-3689c
- hsa-miR-383-3p
- hsa-miR-3913-5p
- hsa-miR-3922-3p
- hsa-miR-4284
- hsa-miR-4287
- hsa-miR-4469
- hsa-miR-450a-1-3p
- hsa-miR-455-3p
- hsa-miR-4641
- hsa-miR-4659a-3p
- hsa-miR-4659b-3p
- hsa-miR-4685-3p
- hsa-miR-4713-5p
- hsa-miR-4728-5p
- hsa-miR-4743-5p
- hsa-miR-497-3p
- hsa-miR-500a-5p
- hsa-miR-501-5p
- hsa-miR-5010-3p
- hsa-miR-548as-3p
- hsa-miR-5586-5p
- hsa-miR-564
- hsa-miR-629-3p
- hsa-miR-6512-3p
- hsa-miR-6513-5p
- hsa-miR-652-5p
- hsa-miR-663a
- hsa-miR-6720-5p
- hsa-miR-6744-5p
- hsa-miR-6776-3p
- hsa-miR-6779-5p
- hsa-miR-6780a-5p
- hsa-miR-6785-5p
- hsa-miR-6787-5p
- hsa-miR-6788-5p
- hsa-miR-6799-5p
- hsa-miR-6832-3p
- hsa-miR-6835-3p
- hsa-miR-6849-3p
- hsa-miR-6867-3p
- hsa-miR-6868-3p
- hsa-miR-6875-3p
- hsa-miR-6883-5p
- hsa-miR-7106-5p
- hsa-miR-7113-3p
- hsa-miR-758-3p
- hsa-miR-7977
- hsa-miR-887-5p
- hsa-miR-96-5p
